Gene group: Glutamate receptors
Species: Homo sapiens
Database: HGNC gene groups
Description: Glutamate receptors are synaptic receptors located primarily on the membranes of neuronal cells. Glutamate (glutamic acid) is abundant in the human body, but particularly in the nervous system and especially prominent in the human brain where it is the body's most prominent neurotransmitter, the brain's main excitatory neurotransmitter, and also the precursor for GABA, the brain's main inhibitory neurotransmitter. Glutamate receptors are responsible for the glutamate-mediated postsynaptic excitation of neural cells, and are important for neural communication, memory formation, learning, and regulation.  Glutamate receptors are implicated in a number of neurological conditions. Their central role in excitotoxicity and prevalence in the central nervous system has been linked or speculated to be linked to many neurodegenerative diseases, and several other conditions have been further linked to glutamate receptor gene mutations or receptor autoantigen /antibody activity.
Identifier: HGNC group 282
Child terms with annotated genes: Glutamate metabotropic receptors (GRM) (8); Glutamate ionotropic receptors (GRI) (18)

Glutamate metabotropic receptors (GRM) (8):
GRM1 GRM2 GRM3 GRM4 GRM5 GRM6 GRM7 GRM8

Glutamate ionotropic receptors (GRI) (18):
- GRIA1 (glutamate ionotropic receptor AMPA type subunit 1)
- GRIA2 (glutamate ionotropic receptor AMPA type subunit 2)
- GRIA3 (glutamate ionotropic receptor AMPA type subunit 3)
- GRIA4 (glutamate ionotropic receptor AMPA type subunit 4)
- GRID1 (glutamate ionotropic receptor delta type subunit 1)
- GRID2 (glutamate ionotropic receptor delta type subunit 2)
- GRIK1 (glutamate ionotropic receptor kainate type subunit 1)
- GRIK2 (glutamate ionotropic receptor kainate type subunit 2)
- GRIK3 (glutamate ionotropic receptor kainate type subunit 3)
- GRIK4 (glutamate ionotropic receptor kainate type subunit 4)
- GRIK5 (glutamate ionotropic receptor kainate type subunit 5)
- GRIN1 (glutamate ionotropic receptor NMDA type subunit 1)
- GRIN2A (glutamate ionotropic receptor NMDA type subunit 2A)
- GRIN2B (glutamate ionotropic receptor NMDA type subunit 2B)
- GRIN2C (glutamate ionotropic receptor NMDA type subunit 2C)
- GRIN2D (glutamate ionotropic receptor NMDA type subunit 2D)
- GRIN3A (glutamate ionotropic receptor NMDA type subunit 3A)
- GRIN3B (glutamate ionotropic receptor NMDA type subunit 3B)
